# NCOA7

Organism: Homo sapiens
Source: miEAA, NPInter mature

microRNAs (106):
- hsa-miR-106a-3p
- hsa-miR-106b-3p
- hsa-miR-1283
- hsa-miR-1286
- hsa-miR-130a-3p
- hsa-miR-130b-3p
- hsa-miR-1321
- hsa-miR-1324
- hsa-miR-136-3p
- hsa-miR-143-3p
- hsa-miR-144-3p
- hsa-miR-1827
- hsa-miR-186-3p
- hsa-miR-187-3p
- hsa-miR-18a-3p
- hsa-miR-1912-3p
- hsa-miR-193b-3p
- hsa-miR-19b-1-5p
- hsa-miR-200b-3p
- hsa-miR-200c-3p
- hsa-miR-205-3p
- hsa-miR-20a-3p
- hsa-miR-20b-3p
- hsa-miR-217-5p
- hsa-miR-224-3p
- hsa-miR-301a-3p
- hsa-miR-301b-3p
- hsa-miR-302a-3p
- hsa-miR-302b-3p
- hsa-miR-302d-3p
- hsa-miR-302e
- hsa-miR-3116
- hsa-miR-3130-3p
- hsa-miR-3163
- hsa-miR-3169
- hsa-miR-3180-3p
- hsa-miR-338-3p
- hsa-miR-342-3p
- hsa-miR-346
- hsa-miR-3666
- hsa-miR-369-3p
- hsa-miR-371a-3p
- hsa-miR-372-3p
- hsa-miR-373-3p
- hsa-miR-374a-3p
- hsa-miR-374c-5p
- hsa-miR-376c-3p
- hsa-miR-377-3p
- hsa-miR-384
- hsa-miR-425-3p
- hsa-miR-4262
- hsa-miR-4270
- hsa-miR-4288
- hsa-miR-429
- hsa-miR-4295
- hsa-miR-4328
- hsa-miR-452-3p
- hsa-miR-454-3p
- hsa-miR-466
- hsa-miR-4676-3p
- hsa-miR-4770
- hsa-miR-498-5p
- hsa-miR-505-3p
- hsa-miR-514a-3p
- hsa-miR-514b-3p
- hsa-miR-517-5p
- hsa-miR-519d-3p
- hsa-miR-520a-5p
- hsa-miR-520b-3p
- hsa-miR-520c-3p
- hsa-miR-520d-3p
- hsa-miR-520d-5p
- hsa-miR-520e-3p
- hsa-miR-522-3p
- hsa-miR-524-3p
- hsa-miR-526b-3p
- hsa-miR-544a
- hsa-miR-548a-3p
- hsa-miR-548d-3p
- hsa-miR-548e-3p
- hsa-miR-548f-3p
- hsa-miR-548n
- hsa-miR-548t-5p
- hsa-miR-548x-3p
- hsa-miR-558
- hsa-miR-561-3p
- hsa-miR-576-3p
- hsa-miR-584-5p
- hsa-miR-587
- hsa-miR-589-3p
- hsa-miR-592
- hsa-miR-608
- hsa-miR-6088
- hsa-miR-632
- hsa-miR-633
- hsa-miR-654-3p
- hsa-miR-655-3p
- hsa-miR-657
- hsa-miR-6807-3p
- hsa-miR-7-1-3p
- hsa-miR-7-2-3p
- hsa-miR-769-3p
- hsa-miR-889-3p
- hsa-miR-892c-3p
- hsa-miR-93-3p
- hsa-miR-940
